negative regulation of amyloid-beta formation
Sus scrofa, Gene Ontology annotations

Any process that stops, prevents or reduces the frequency, rate or extent of amyloid-beta formation.

Identifier: GO:1902430
Synonyms: down regulation of beta-amyloid formation; down-regulation of beta-amyloid formation; downregulation of beta-amyloid formation; negative regulation of beta-amyloid formation
Parent terms: is a regulation of amyloid-beta formation; is a negative regulation of amyloid precursor protein catabolic process
Regulates: negatively regulates amyloid-beta formation
Aspect: biological process
Evidence codes: IEA electronic annotation

Genes annotated directly: involved in, IEA (8):
- CLU (clusterin)
- GDPD5 (glycerophosphodiester phosphodiesterase domain containing 5)
- GGA3 (golgi associated, gamma adaptin ear containing, ARF binding protein 3)
- ADAM10 (ADAM metallopeptidase domain 10)
- APOE (apolipoprotein E)
- BIN1 (bridging integrator 1)
- RTN4 (reticulon 4)
- PIN1 (peptidylprolyl cis/trans isomerase, NIMA-interacting 1)
